uridine transmembrane transport
Homo sapiens, Gene Ontology annotations

The directed movement of uridine, uracil riboside, across a lipid bilayer, by means of some agent such as a transporter or pore.

Identifier: GO:0015862
Parent terms: is a pyrimidine nucleoside transport; is a pyrimidine-containing compound transmembrane transport; is a nucleoside transmembrane transport
Aspect: biological process
Evidence codes: IBA biological aspect of ancestor; IDA direct assay; IEA electronic annotation; IMP mutant phenotype

Genes annotated directly (6):
- SLC28A1 (solute carrier family 28 member 1): involved in, IDA PMID:21998139; IDA (has target start location external side of plasma membrane; has end location cytoplasmic side of plasma membrane; part of pyrimidine-containing compound transmembrane transport; part of nucleoside transmembrane transport) PMID:22492015; IBA
- SLC28A2 (solute carrier family 28 member 2): involved in, IDA (has target start location external side of plasma membrane; has target end location cytoplasmic side of plasma membrane; part of pyrimidine-containing compound transmembrane transport; part of nucleoside transmembrane transport) PMID:10087507; IDA (has target start location external side of plasma membrane; has end location cytoplasmic side of plasma membrane; part of pyrimidine-containing compound transmembrane transport; part of nucleoside transmembrane transport) PMID:22492015
- SLC28A3 (solute carrier family 28 member 3): involved in, IDA (has target start location external side of plasma membrane; has end location cytoplasmic side of plasma membrane; part of pyrimidine-containing compound transmembrane transport; part of nucleoside transmembrane transport) PMID:22492015
- SLC29A2 (solute carrier family 29 member 2): involved in, IDA PMID:10722669; IDA PMID:12590919; IDA PMID:16214850; IDA PMID:21795683; 5 more
- SLC29A1 (solute carrier family 29 member 1 (Augustine blood group)): involved in, IDA PMID:10722669; IDA PMID:10755314; IDA PMID:8986748; IMP (has target start location external side of plasma membrane; has target end location cytoplasmic side of plasma membrane) PMID:9396714; 2 more
- SLC29A3 (solute carrier family 29 member 3): involved in, IDA PMID:19164483; IDA PMID:28729424
